Organism: Drosophila melanogaster
Source: FlyEnrichr library GO Biological Process 2018
Set type: genes annotated to a Gene Ontology biological process

Genes (61):
- 14-3-3epsilon (14-3-3epsilon)
- Ace (Acetylcholine esterase)
- babo (baboon)
- betaTub60D (beta-Tubulin at 60D)
- Camta (Calmodulin-binding transcription activator)
- cdm (cadmus)
- cry (cryptochrome)
- cu (curled)
- dco (discs overgrown)
- Dyrk2 (Dual-specificity tyrosine phosphorylation-regulated kinase 2)
- ebi (ebi)
- eya (eyes absent)
- Ggt-1 (gamma-glutamyl transpeptidase)
- hay (haywire)
- inaC (inactivation no afterpotential C)
- inaD (inactivation no afterpotential D)
- inaF-B (inaF-B)
- Kap-alpha3 (karyopherin alpha3)
- lap (like-AP180)
- laza (lazaro)
- Msh6 (Msh6)
- mts (microtubule star)
- ninaC (neither inactivation nor afterpotential C)
- ninaE (neither inactivation nor afterpotential E)
- Nmdar1 (NMDA receptor 1)
- nonA (no on or off transient A)
- norpA (no receptor potential A)
- p53 (p53)
- per (period)
- PIP5K59B (Phosphatidylinositol 4-phosphate 5-kinase 59B)
- PIP82 (PIP82)
- rdgB (retinal degeneration B)
- Rh3 (Rhodopsin 3)
- Rh4 (Rhodopsin 4)
- Rh5 (Rhodopsin 5)
- Rh6 (Rhodopsin 6)
- Rh7 (Rhodopsin 7)
- Rop (Ras opposite)
- Sec15 (Secretory 15)
- shakB (shaking B)
- slgA (sluggish A)
- Surf1 (Surfeit 1)
- svp (seven up)
- Tfb1 (Transcription factor B1)
- Tfb4 (Transcription factor B4)
- Tfb5 (Transcription factor B5)
- tim (timeless)
- Timp (Tissue inhibitor of metalloproteases)
- TotA (Turandot A)
- TotB (Turandot B)
- TotC (Turandot C)
- TotF (Turandot F)
- TotZ (Turandot Z)
- trp (transient receptor potential)
- TrpA1 (Transient receptor potential cation channel A1)
- Trpgamma (Transient receptor potential cation channel gamma)
- trpl (transient receptor potential-like)
- Ttd14 (TRPL translocation defect 14)
- Vha100-1 (Vacuolar H[+] ATPase 100kD subunit 1)
- Xpd (Xeroderma pigmentosum D)
- Xport-A (exit protein of rhodopsin and TRP A)

Gene set: response to light stimulus (GO:0009416)
